microRNA set: regulation of vesicle size (GO:0097494)
Species: Mus musculus
Database: miEAA, GO Annotations indirect mature

microRNAs (2):
- mmu-miR-301b-3p
- mmu-miR-362-5p
